# Mullerian duct epithelial cell, Endometrium

Organism: Homo sapiens
Source: CellMarker 2.0
Tissue: Endometrium
Condition: normal

Marker genes (1):
- CTH (cystathionine gamma-lyase): experiment (PMID 31883834)

Papers: Endometrial Axin2 + Cells Drive Epithelial Homeostasis, Regeneration, and Cancer following Oncogenic Transformation. Cell stem cell 2019 (PMID 31883834)
